Relations of Homo sapiens C9orf57 in curated interaction databases, through Pathway Commons

C9orf57 interacts with GPSM3 (IntAct/BioGRID) [PMID 32296183]; PITX1 (IntAct/BioGRID) [PMID 32296183].